TG(24:1(15Z)/22:5(7Z,10Z,13Z,16Z,19Z)/24:1(15Z))
Homo sapiens, Harmonizome dataset HMDB Metabolites of Enzymes

Link: http://www.hmdb.ca/metabolites/HMDB52349
Set type: metabolite
Association: protein-metabolite associations by manual literature curation
Measurement: association by literature curation

Genes (34):
- APOA1 (apolipoprotein A1)
- APOA4 (apolipoprotein A4)
- APOA5 (apolipoprotein A5)
- APOB (apolipoprotein B)
- APOC3 (apolipoprotein C3)
- APOE (apolipoprotein E)
- CD36 (CD36 molecule (CD36 blood group))
- CEL (carboxyl ester lipase)
- CES1 (carboxylesterase 1)
- CETP (cholesteryl ester transfer protein)
- CPT1A (carnitine palmitoyltransferase 1A)
- CPT1B (carnitine palmitoyltransferase 1B)
- CPT2 (carnitine palmitoyltransferase 2)
- DGAT1 (diacylglycerol O-acyltransferase 1)
- DGAT2 (diacylglycerol O-acyltransferase 2)
- LIPA (lipase A, lysosomal acid type)
- LIPC (lipase C, hepatic type)
- LIPE (lipase E, hormone sensitive type)
- LIPF (lipase F, gastric type)
- LIPG (lipase G, endothelial type)
- LPL (lipoprotein lipase)
- MGLL (monoglyceride lipase)
- MOGAT1 (monoacylglycerol O-acyltransferase 1)
- MOGAT2 (monoacylglycerol O-acyltransferase 2)
- MOGAT3 (monoacylglycerol O-acyltransferase 3)
- MTTP (microsomal triglyceride transfer protein)
- P4HB (prolyl 4-hydroxylase subunit beta)
- PLB1 (phospholipase B1)
- PNLIP (pancreatic lipase)
- PNLIPRP1 (pancreatic lipase related protein 1)
- PNLIPRP2 (pancreatic lipase related protein 2 (gene/pseudogene))
- PNPLA3 (patatin like domain 3, 1-acylglycerol-3-phosphate O-acyltransferase)
- PNPLA4 (patatin like domain 4, phospholipase and triacylglycerol lipase)
- SLC27A1 (solute carrier family 27 member 1)
